Organism: Homo sapiens
Source: Harmonizome dataset HMDB Metabolites of Enzymes
Set type: metabolite
Association: protein-metabolite associations by manual literature curation
Measurement: association by literature curation

Genes (34):
- MOGAT3 (monoacylglycerol O-acyltransferase 3)
- APOB (apolipoprotein B)
- APOC3 (apolipoprotein C3)
- PNLIPRP2 (pancreatic lipase related protein 2 (gene/pseudogene))
- CEL (carboxyl ester lipase)
- CPT2 (carnitine palmitoyltransferase 2)
- MGLL (monoglyceride lipase)
- PNPLA3 (patatin like domain 3, 1-acylglycerol-3-phosphate O-acyltransferase)
- LIPG (lipase G, endothelial type)
- LIPC (lipase C, hepatic type)
- CPT1A (carnitine palmitoyltransferase 1A)
- CD36 (CD36 molecule (CD36 blood group))
- APOE (apolipoprotein E)
- PNLIP (pancreatic lipase)
- PNLIPRP1 (pancreatic lipase related protein 1)
- LPL (lipoprotein lipase)
- LIPE (lipase E, hormone sensitive type)
- SLC27A1 (solute carrier family 27 member 1)
- DGAT1 (diacylglycerol O-acyltransferase 1)
- LIPA (lipase A, lysosomal acid type)
- CPT1B (carnitine palmitoyltransferase 1B)
- LIPF (lipase F, gastric type)
- CETP (cholesteryl ester transfer protein)
- PNPLA4 (patatin like domain 4, phospholipase and triacylglycerol lipase)
- MOGAT2 (monoacylglycerol O-acyltransferase 2)
- MTTP (microsomal triglyceride transfer protein)
- APOA4 (apolipoprotein A4)
- MOGAT1 (monoacylglycerol O-acyltransferase 1)
- APOA1 (apolipoprotein A1)
- APOA5 (apolipoprotein A5)
- DGAT2 (diacylglycerol O-acyltransferase 2)
- PLB1 (phospholipase B1)
- P4HB (prolyl 4-hydroxylase subunit beta)
- CES1 (carboxylesterase 1)

Set: TG(18:1(9Z)/22:6(4Z,7Z,10Z,13Z,16Z,19Z)/22:2(13Z,16Z))
Link: http://www.hmdb.ca/metabolites/HMDB50271
